SLC38A2 (Homo sapiens): relations recorded in curated interaction databases

SLC38A2 interacts with AFDN (BioGRID) [PMID 34079125]; ANKFY1 (BioGRID) [PMID 34079125]; ANPEP (BioGRID) [PMID 34709727]; APP (BioGRID) [PMID 21832049]; ARF6 (BioGRID) [PMID 34079125]; ARL1 (BioGRID) [PMID 35844135]; ARL4C (BioGRID) [PMID 35844135]; ARL5A (BioGRID) [PMID 35844135]; ATP2A1 (BioGRID) [PMID 34079125]; ATP5F1E (IntAct) [PMID 25561175]; ATP5F1EP2 (IntAct) [PMID 25561175]; ATP5PD (IntAct) [PMID 25561175]; ATP5PF (IntAct) [PMID 25561175]; ATP5PO (IntAct) [PMID 25561175]; ATP6AP2 (IntAct/BioGRID) [PMID 26496610]; B3GAT1 (BioGRID) [PMID 34079125]; BET1 (IntAct/BioGRID) [PMID 29568061]; BIRC3 (BioGRID) [PMID 30948266]; C11orf52 (BioGRID) [PMID 34079125]; CA9 (BioGRID) [PMID 28692057]; CANX (BioGRID) [PMID 35271311]; CAV1 (BioGRID) [PMID 34079125]; CCDC47 (BioGRID) [PMID 35271311]; CDC42 (IntAct/BioGRID) [PMID 26496610, 31871319]; CFTR (IntAct) [PMID 36012204].
SLC38A2 interacts with CHMP4B (IntAct/BioGRID) [PMID 26496610]; COX5A (BioGRID) [PMID 22939629]; COX8A (BioGRID) [PMID 34079125]; CXADR (BioGRID) [PMID 34079125]; DACT3 (BioGRID) [PMID 33961781]; DCDC2 (IntAct/BioGRID) [PMID 32296183]; DERL1 (BioGRID) [PMID 34079125]; DIRAS3 (BioGRID) [PMID 34079125]; DLK1 (IntAct/BioGRID) [PMID 28514442]; DNAJC5 (BioGRID) [PMID 33957083]; EBAG9 (BioGRID) [PMID 34079125]; ELAVL1 (BioGRID) [PMID 19322201]; ELOVL5 (BioGRID) [PMID 34079125]; ERGIC1 (BioGRID) [PMID 34079125]; EZR (BioGRID) [PMID 34079125]; FHIP1B (IntAct) [PMID 34882091]; FHIP2A (IntAct) [PMID 34882091]; FLOT1 (BioGRID) [PMID 22939629, 34079125]; GJA1 (BioGRID) [PMID 34079125]; GJB2 (IntAct/BioGRID) [PMID 26496610]; GJD3 (BioGRID) [PMID 34079125]; GOLGA1 (BioGRID) [PMID 34079125]; GOLT1B (IntAct/BioGRID) [PMID 26496610]; HRAS (IntAct/BioGRID) [PMID 30194290]; HSD17B11 (BioGRID) [PMID 34079125].
SLC38A2 interacts with HSD3B7 (BioGRID) [PMID 34079125]; KCNJ2 (IntAct) [PMID 32541000]; KCNK3 (IntAct) [PMID 36012204]; KIF20B (IntAct/BioGRID) [PMID 26496610]; KRAS (IntAct/BioGRID) [PMID 30194290, 34079125]; LAMP1 (IntAct/BioGRID) [PMID 29568061, 34079125]; LAMP2 (BioGRID) [PMID 34079125]; LAMP3 (BioGRID) [PMID 34079125]; LAMTOR1 (BioGRID) [PMID 34079125]; LGALS9 (BioGRID) [PMID 31995728]; LMAN1 (BioGRID) [PMID 34079125]; LMBR1L (BioGRID) [PMID 31073040]; LPAR6 (IntAct/BioGRID) [PMID 28514442, 33961781]; LYN (BioGRID) [PMID 34079125]; MARCKS (BioGRID) [PMID 34079125]; MCU (BioGRID) [PMID 22939629]; NPC1 (BioGRID) [PMID 33144569]; NR3C1 (BioGRID) [PMID 31182584]; NRAS (IntAct/BioGRID) [PMID 30194290]; OCLN (BioGRID) [PMID 34079125]; OCRL (IntAct) [PMID 25107275]; OTULINL (BioGRID) [PMID 31056421]; PARD3 (BioGRID) [PMID 34079125]; PIK3IP1 (BioGRID) [PMID 33961781]; PKHD1 (BioGRID) [PMID 34079125].
SLC38A2 interacts with PLEKHA4 (BioGRID) [PMID 31091453]; RAB11A (BioGRID) [PMID 34079125]; RAB2A (BioGRID) [PMID 34079125]; RAB35 (BioGRID) [PMID 34079125]; RAB3B (BioGRID) [PMID 34079125]; RAB4A (BioGRID) [PMID 34079125]; RAB5A (BioGRID) [PMID 34079125]; RAB5C (BioGRID) [PMID 34079125]; RAB7A (BioGRID) [PMID 34432599]; RAB9A (BioGRID) [PMID 34079125]; RAC1 (BioGRID) [PMID 31871319]; RAC2 (BioGRID) [PMID 31871319]; RAC3 (BioGRID) [PMID 31871319]; RAD18 (BioGRID) [PMID 27377895]; RHOA (BioGRID) [PMID 31871319]; RHOB (BioGRID) [PMID 31871319, 34079125]; RHOC (BioGRID) [PMID 31871319]; RHOD (BioGRID) [PMID 31871319]; RHOF (BioGRID) [PMID 31871319]; RHOG (BioGRID) [PMID 31871319]; RHOH (BioGRID) [PMID 31871319]; RHOJ (BioGRID) [PMID 31871319]; RHOQ (BioGRID) [PMID 31871319]; RHOU (BioGRID) [PMID 31871319]; RHOV (BioGRID) [PMID 31871319].
SLC38A2 interacts with RND1 (BioGRID) [PMID 31871319]; RND2 (BioGRID) [PMID 31871319]; RNF5 (IntAct) [PMID 25759021]; RPN1 (BioGRID) [PMID 34079125]; RPS6KA2 (BioGRID) [PMID 31678930]; SAR1B (BioGRID) [PMID 35844135]; SEC61B (BioGRID) [PMID 34079125]; SEC62 (BioGRID) [PMID 34079125]; SQSTM1 (BioGRID) [PMID 33545068]; STX11 (IntAct/BioGRID/HPRD) [PMID 16169070]; STX4 (BioGRID) [PMID 34079125]; STX6 (BioGRID) [PMID 34079125]; STX7 (BioGRID) [PMID 34079125]; TCTN3 (IntAct/BioGRID) [PMID 26638075]; TEX29 (BioGRID) [PMID 33961781]; TGOLN2 (IntAct/BioGRID) [PMID 29568061, 35696571]; TMEM140 (BioGRID) [PMID 33961781]; TMEM17 (IntAct/BioGRID) [PMID 26638075]; TMEM192 (BioGRID) [PMID 33545068]; TMEM216 (IntAct/BioGRID) [PMID 26638075]; TMEM237 (IntAct/BioGRID) [PMID 32296183]; TMEM63B (IntAct/BioGRID) [PMID 26496610]; TMPRSS11B (BioGRID) [PMID 34709727]; TMT1A (BioGRID) [PMID 34079125]; TNFRSF10C (BioGRID) [PMID 33961781].
SLC38A2 interacts with TNIP2 (BioGRID) [PMID 27609421]; TOLLIP (BioGRID) [PMID 33545068]; TP53 (BioGRID) [PMID 32807901]; TRIM67 (BioGRID) [PMID 36215168]; TSPAN5 (IntAct/BioGRID) [PMID 28514442, 33961781]; UNK (BioGRID) [PMID 25737280]; VIRMA (BioGRID) [PMID 29507755]; YWHAG (IntAct/BioGRID) [PMID 36931259]; YWHAH (IntAct/BioGRID) [PMID 36931259]; ZFPL1 (BioGRID) [PMID 34079125]; ZRANB1 (BioGRID) [PMID 35944360].